# negative regulation of gene expression via chromosomal CpG island methylation

Organism: Sus scrofa
Source: Gene Ontology annotations
Aspect: biological process
Evidence codes: IBA biological aspect of ancestor; IEA electronic annotation

An epigenetic gene regulation mechanism that negatively regulates gene expression by methylation of cytosine residues in chromosomal CpG islands. CpG islands are genomic regions that contain a high frequency of the CG dinucleotide associated with the transcription start site of genes.

Genes annotated directly (5):
- ZNF445 (zinc finger protein 445): involved in, IBA; IEA
- DNMT1 (DNA methyltransferase 1): involved in, IBA; IEA
- UHRF2 (ubiquitin like with PHD and ring finger domains 2): involved in, IBA
- UHRF1 (ubiquitin like with PHD and ring finger domains 1): involved in, IBA; IEA
- HELLS (helicase, lymphoid specific): involved in, IBA

Genes annotated directly: involved in, IEA (4):
DNMT3A, MECP2, MPHOSPH8, USP7

Identifier: GO:0044027
Synonyms: DNA hypermethylation of CpG island; epigenetic regulation of gene expression via CpG island hypermethylation; hypermethylation of CpG island; negative regulation of gene expression via chromosomal CpG dinucleotide methylation; negative regulation of gene expression via chromosomal DNA cytosine methylation; negative regulation of gene expression via CpG island hypermethylation
Parent terms: is a negative regulation of gene expression, epigenetic
